# HOMEOSTASIS MODEL ASSESSMENT OF BETA-CELL FUNCTION (DIETARY FACTOR INTERACTION)

Organism: Homo sapiens
Source: Enrichr library GWAS Catalog 2025
Set type: genes mapped to variants associated with a trait
Resource: https://www.ebi.ac.uk/gwas

Genes (12):
- CDH13 (cadherin 13)
- CYB5B (cytochrome b5 type B)
- EMX2 (empty spiracles homeobox 2)
- FAT3 (FAT atypical cadherin 3)
- KLHL1 (kelch like family member 1)
- MAGI1 (membrane associated guanylate kinase, WW and PDZ domain containing 1)
- MORC1 (MORC family CW-type zinc finger 1)
- NFAT5 (nuclear factor of activated T cells 5)
- NFKB1 (nuclear factor kappa B subunit 1)
- PCNX2 (pecanex 2)
- PLXNA4 (plexin A4)
- RAB11FIP2 (RAB11 family interacting protein 2)
